Phenotype: abnormal ammonia homeostasis
Species: Mus musculus
Database: Mouse Genome Informatics, Mammalian Phenotype annotations of single-gene genotypes
Description: anomaly in the processes involved in the maintenance of an internal equilibrium of ammonia in the fluids and tissues
Identifier: MP:0030604
Parent terms: is a abnormal homeostasis
Child terms with annotated genes: abnormal circulating ammonia level (14); abnormal urine ammonia level (6)

Genes whose perturbation gives this phenotype (2):
- Ampd1 (adenosine monophosphate deaminase 1): Ampd1<tm1Tm>/Ampd1<tm1Tm> PMID:27896074
- Slc4a4 (solute carrier family 4 (anion exchanger), member 4): Slc4a4<tm1Ges>/Slc4a4<tm1Ges> PMID:26224717; Slc4a4<tm1Ges>/Slc4a4<+> PMID:26224717

Further genes annotated to more specific terms (19):
Arg1, Asl, Ass1, Btd, Ca5a, Cps1, Gpr4, Hnf1a, Mmut, Nags, Oat, Otc, Pck1, Rhcg, Slc22a5, Slc26a4, Slc38a3, Slc7a7, Umod
